Structure: energid
Species: Drosophila melanogaster
Database: Alliance of Genome Resources curated wild-type expression
Description: Yolk-free cytoplasmic region that surrounds each zygotic nucleus in the embryonic syncytium together with its nucleus starting from stage 1.
Identifier: FBbt:00000056
Parent terms: is a cell component; part of cleavage stage embryo

Genes expressed here (1):
- Chro (Chromator): (embryonic cycle 6, immunohistochemistry) PMID:15821938; (embryonic cycle 8, immunohistochemistry) PMID:15821938; 9 more
